Organism: Mus musculus
Source: miEAA, miRWalk GO mature

microRNAs (11):
- mmu-miR-93-5p
- mmu-miR-24-3p
- mmu-miR-20a-5p
- mmu-miR-106a-5p
- mmu-let-7b-5p
- mmu-miR-324-3p
- mmu-miR-425-5p
- mmu-miR-17-5p
- mmu-miR-106b-5p
- mmu-miR-301b-3p
- mmu-miR-19b-3p

microRNA set: GO0001659 temperature homeostasis
